# MYB (MYB proto-oncogene, transcription factor)

Organism: Homo sapiens
Source: ChIP-Atlas target genes
Method: ChIP-seq peaks within 1 kb of the transcription start site, averaged over public experiments; at most 1,000 genes are listed

Genes ranked by mean peak score (1000):
TESMIN, ZBED4, LOC112694756, MBD4, IFT122, KIF20A, BRD8, CCP110, CEP43, TSSC4, PNPT1, BORCS7, COMMD4, COX7A2, VTA1, NMBR, SRRT, SNRPC, MAZ, SGO2, XPO5, POLH, ERLIN1, NDUFAF3, DALRD3,
CDC20, ZNF184, RUVBL2, GYS1, FBXO34, PTPA, CRAT, CBLL1, BUB1, DIABLO, PPP6R1, MED18, BRMS1, INTS10, CLIC1, SPN, CCDC174, ARMC1, AGPAT5, YIPF2, TIMM29, FAM193A, COX20, RFWD3, PSMC1,
DUS3L, ZNF224, MLEC, WAPL, RACGAP1, UPF1, NDUFS2, SLC25A32, DCAF13, QSOX1, PSMD8, SNUPN, CWC25, CACUL1, H4C12, CUEDC2, EEF1AKMT2, DCAF8, SLC60A2, H2BC4, UHRF2, MAP1LC3B2, NUP58, PTGES3, LCK,
EDC4, RBM14-RBM4, RBM14, H2AC6, CTDSPL2, FAM120B, USP6NL, H4C11, PLEKHO1, YARS1, S100PBP, PUM3, PRRC2A, MRPL27, EME1, PHF7, BAP1, RER1, MORN1, RFX8, ARHGAP35, ST7L, CAPZA1, CNEP1R1, CCDC61,
SASS6, ZC3H3, EIF4E, PPP5D1P, CALM3, TBL2, BMP2K, ZSCAN20, IER5, VPS50, HEPACAM2, RFX5, MYL6B, ZNF318, CEP83, FARSB, ZNF106, TOM1, GEMIN2, RASSF1, ARHGDIB, BDH1, ZBTB44, ARHGAP33, CDK5RAP2,
KDM4D, CWC15, PLAA, IFT74, MED26, ABCF1, LIN52, ALDH6A1, CDAN1, C2orf69, UBAP2, ZC3H7A, CLN3, SHQ1, PPM1G, NEIL3, LUC7L2, ATR, TRIM13, ZSWIM6, NOL6, LRRC37A3, DGKZ, GLRX5, COPS8,
MYO1G, CALR, CCDC7, CEP20, CRNDE, NEU3, DDIT3, PIKFYVE, GMFG, ELF2, LZTFL1, ZNF654, CGGBP1, MIS18A, STX4, APBB1IP, CEP70, POC5, YY1AP1, DAP3, NUCB2, PPME1, C2CD3, HEXIM1, VCPIP1,
C8orf44-SGK3, KHDC4, STK16, GLB1L, PAF1, TSACC, CCT3, SRSF1, ALDH1A2, ATP2B4, DCLK3, EPHX2, ANKRD36, ANAPC7, CAPRIN1, SAYSD1, NEK2, TOMM40, CALR3, C19orf44, MRPL38, THOC1, MRPS16, ZGRF1, LARP7,
ARHGEF18, DNAJB1, TBL1XR1, SNAPC3, SRSF2, MFSD11, LRRC36, ANKRD36C, WDR62, THAP8, CLCN7, SPHK2, RPL18, SLC39A9, ERH, POLR2D, MBD1, ASH1L, ECH1, LDHA, CSTF2T, KCTD19, EGR1, GZF1, KAT7,
UBE2T, FXYD2, STT3B, PTGER4, ZNF576, IRGQ, SUGP2, ARMC6, ZNF773, GPN3, FAM216A, PBLD, HNRNPH3, H2AZ2, POLG2, FCHO1, DEF6, PSPC1, HIF1AN, CPSF1, ODAD1, WBP1L, EHMT1, CCDC88A, REPIN1,
ST3GAL3, VAV1, UQCRFS1, POT1, SYCE2, PPP1R35, TMBIM6, SLC31A2, CUL3, SPAG9, SESN1, SAC3D1, ATP2C1, PI16, SDCCAG8, CEP170, CDADC1, SMARCD2, NBPF1, CALCOCO2, RAB37, HHIP, TPGS2, ZNF20, H4C8,
NRL, CEP57L1, ERLIN2, HPS5, GTF2H1, CLASP1, MAD2L2, CAND1, LDLRAD4, ANAPC11, ALYREF, UBE2S, NUMA1, LRTOMT, IGLL1, CKS2, LOC730098, PHF5A, ACO2, MTRFR, SPRTN, EXOC8, DCAF11, FAM163B, DDX41,
TCFL5, SF3B1, IQCC, SYNGR4, MND1, CATSPERG, TIMM9, KIAA0586, SF3B5, TTLL5, ERG28, TNPO3, TMED10, FBXO25, TTK, GRAP2, MTO1, ARHGAP15, CLDN12, UTP11, GTPBP4, MAT2A, CDC27, SUPT20H, CXCR4,
TTC32, RBM15, DNMT1, BIN3, HNRNPH1, CNTROB, ANKRD28, C3orf86P, ITGA4, RETNLB, VPS26C, TARDBP, H6PD, EGR2, CEP85, SAMD13, TLR9, PHF1, EXOC1, CCNH, ICAM2, SLC7A8, PODNL1, DCAF15, PRR13,
WDR53, FBXO45, DNAJC27, RMND1, DCPH1, SSNA1, ANAPC2, SLC39A8, EIF3D, AURKAIP1, CTSG, KHDRBS1, LMO1, KRTAP16-1, RB1CC1, DHRS4, MARCHF6, MEF2C, YWHAH, RBM7, C11orf71, TECR, ATP5F1B, EIF2B2, MBNL1,
USP48, ARID2, TRAF3IP2, CCDC74A, CCDC171, ATXN7, PSMB6, DHRS4L2, ZNF101, INIP, MTCH2, GZMA, BUB1B, RCOR1, NUP155, TMCO1, ANKRD36B, CUTA, TMX2, MED19, ORAI3, SNX1, TMEM59, HECTD4, BNIP3L,
ZFYVE1, CFAP20, SERINC3, CD1A, PBXIP1, PIK3CA, MMACHC, CCDC163, STK32C, LRRC27, COG7, OXSR1, ARHGAP45, ZNF546, ACADVL, DAZAP1, SNX16, HNRNPL, NUP93, CRB1, ZNF692, EEIG2, PKNOX1, ZNF84, UCP2,
TRABD, PSKH1, CYCS, TNFSF4, GTF3C4, DDX31, TUBA1B, MDC1, ADORA2A, IFT88, GAR1, SUMO3, ASCL4, OGFOD2, MRPL34, CHIC2, SEPTIN2, HDLBP, U2AF2, AARSD1, RPL36AL, MGAT2, SLA, PA2G4, PPIE,
ZNF491, RPL39L, TDP2, ACOT13, DRAP1, C11orf68, H4C3, SFR1, DDX23, USP32, HEMGN, FAM8A1, RNF168, ACER2, ARHGEF39, BEND6, LIG3, LPXN, CSTF1, AURKA, FADD, TAF9, RCAN1, RAD17, AK6,
ARSG, CNOT8, PAFAH2, ATF6B, RAPGEF6, UBE2N, NFE2L1, CCNC, KCNN3, CCT7, ATP5F1A, POLR1H, KDM1A, STMN1, EZH2, HSPA13, CXCR5, UNK, DCAF7, LRRCC1, LRFN4, LMAN2L, SLC35B3, PRADC1, SLC25A35,
CFAP298-TCP10L, CFAP298, HMGB2, GSK3B, SPNS3, ZCRB1, SEPTIN9, PPHLN1, CD2AP, SVIP, UMODL1, KIF22, CCNT1, YPEL1, WFDC3, PARG, DNTTIP1, PTPN7, CHCHD2, TTI2, TIMM23, CSPP1, ERLEC1, ASB3, ADI1,
SPPL2B, LSM7, TMED5, CCDC18, SMPD4, MZT2B, SLC22A16, ZSCAN31, GPATCH2L, WDTC1, HADH, RAB11A, PIK3CB, DST, NUMB, DVL2, MED1, POLR2E, ING3, ARF6, ZNF281, EIF3F, TM7SF3, UTRN, CLEC16A,
NOLC1, FAF2, ERCC5, TIGD3, CKAP5, EXOSC6, TMEM123, PPM1E, PCGF1, PPP1R15B, CENPC, PRPF3, RPL29, GNAI3, SMC2, CYTH2, NUP62, IL4I1, ATF5, HNRNPUL1, ZKSCAN5, HNRNPF, RIC8B, HMHB1, UQCRC2,
TRAT1, OPA3, CKAP2L, SSH2, CD3D, HMGCR, TFPT, PRPF31, COPS4, ZFP91, BIRC5, SRSF11, WDR7, ZNF292, NFYC, FNIP1, IRAG2, CEP164, H2BC11, H2AC11, TMUB2, BRPF1, PRKAB1, CACYBP, DNAJC14,
CCDC66, DRG1, RPLP0, H2BC17, AKTIP, RPA3, WEE1, COQ10B, CETN3, TIPRL, CLUH, COIL, HNRNPA0, QPRT, POM121, PPP2R5C, SLC25A40, DBF4, ANAPC10, ABCE1, ADARB1, ACAP1, WDR74, C21orf58, ARL6IP1,
PLD3, C19orf47, ATP8B3, RPL38, IRF3, BCL2L12, MSL2, LAX1, SKIC8, PCNA, ERBIN, VPS72, CCDC15, TFB2M, H4C5, CNST, ZNF669, S100Z, ZNF584, NUF2, ZNF17, NCOA5, CLCN3, KIF15, KIAA1143,
ZNF337, SPAG4, COQ5, SRSF3, SDE2, THAP6, PHKB, ITFG1, KANSL3, KANSL1L, SLMAP, C11orf96, AP1M1, LRCH4, FBXO24, CENPW, IDNK, SLC39A11, ABHD16A, DDX39A, CDK7, ACADM, NUP160, TMPO, ATF7IP,
SHOC2, BBIP1, SMC4, IFT80, CHMP7, POLG, MATCAP2, ANLN, CDC37L1, DBF4B, BUD13, ARL17B, ARL17A, PKIG, CHRNA3, SLC32A1, THOC7, DUSP28, ANKMY1, LOC100289561, WDR5B, RPS29, SNRNP200, TM9SF2, FAM217B,
ZNF700, ACBD7, RLIG1, INO80, POC1A, MX2, IQGAP2, DYNC2I1, TRA2B, NPHP1, PRDM10, RPL23, SRP9, RMDN3, SLC3A2, STAU2, CALM2, SIGIRR, CYB5B, PTCRA, UGP2, RGL4, THAP5, DPP3, DNAJB9,
RAD9A, POLE3, C9orf43, SMARCA2, LCE3A, ILF2, RASGRP2, RANGAP1, CALCOCO1, ACYP1, PIGL, PLEKHB2, ZBTB4, POLR2A, H4C15, H4C14, SYCP2, CCM2, BTF3L4, CEP63, ANAPC13, TTC16, PTRH1, DLG1, RNF139,
SRFBP1, APEH, MTMR12, RRP15, CDCA4, VKORC1L1, LPAR5, DNAJC11, ZC3H11A, TSC22D4, RNF115, POLR3C, TMED7-TICAM2, TMED7, ZNF830, CCT6B, IGFBP7, OR10T2, MFAP1, RAD54L, PLAAT5, AQP3, GPBP1L1, CDKN2C, ITK,
GTSF1, TMED4, MRPS18C, HELQ, PRPF18, UBN2, RCC2, TRAFD1, TRIM46, KRTCAP2, KCNA2, PKN2, FIGNL2, MAP3K14, KIFC1, OTUD6B, PMVK, PPP2CA, LRWD1, ALKBH4, ZNF225, TAFA2, USP54, PSENEN, CKM,
MAP1A, VLDLR, TRIM28, STAT1, GAS7, DENND2D, EIF3E, PIK3R2, RAVER1, CHRNA6, SULT6B1, CEBPZOS, ACAD9, BRD10, YWHAZ, SEPHS1, SEC22C, NKTR, IRF8, NMT1, DCAKD, UTP4, SYPL1, DERPC, CHTF8,
YBX2, ZNF440, SUPT16H, SIAE, ZNF668, ZNF646, PDXP, ZMAT3, QTRT2, MGAT4A, CCDC191, STIL, PRXL2B, DARS2, CENPL, CEP295, GPCPD1, ADA2, OOEP, ANKHD1-EIF4EBP3, ANKHD1, ETFDH, C4orf46, INPP5E, SETD3,
CCNK, PPRC1, PSMD7, SCCPDH, C12orf57, STX18, RNF114, ACOT7, NUP35, SPCS1, GLT8D1, TMEM186, TFRC, PMM2, PAK4, CHUK, ATXN7L1, LRRC14B, OR10P1, MED21, LRR1, LAIR1, ALKBH5, SMIM10L1, SKIC2,
PRH1-TAS2R14, NELFE, ZNF788P, UBE2D3, CEP350, MFF, RAB4B, NIBAN3, HENMT1, DIPK1A, KRIT1, ANKIB1, ATG4C, USP1, RHOH, TRAF2, IMPA1, ZWINT, AMPD3, SLC39A3, MIF, TEX2, ZNF22, INTS7, DTL,
TIMM21, FBXO15, NDUFAF1, KIAA0930, PGAP2, LRRC1, SPA17, VPS29, RAD9B, FAM76B, CEP57, NTNG2, TBC1D22A, MTFR1L, PSMG2, CEP76, TRIM4, SRSF10, HNRNPA1, CBX5, MCL1, SIGLECL1, HSPA2, TUBB4B, STRBP,
RFX4, GPANK1, CSNK2B, NDUFA5, RNF126, MAP1LC3B, FBXO31, TFG, LMAN2, MFAP4, PEX26, DAXX, P2RX1, INTS9, HMBOX1, PCNX3, MAP3K11, MTF2, NEMP1, NDUFB5, MRPL47, TRIM24, RABEPK, EEF1D, POLR2M,
HDAC9, ACBD6, S100A5, PLA2G6, FASTKD4, ZNRF2, UBL7, TFB1M, RPS16, NDUFB3, MED30, HYCC2, SMG6, CDK11A, SMARCB1, CCNL2, SCN3A, NAF1, ZHX3, SUCO, CHKA, VPS52, RPS18, CXXC1, RTKN2,
C15orf62, RUVBL1, ZNF548, AFF3, TMBIM4, RUNDC1, PTGES3L-AARSD1, PTGES3L, JMJD1C, KRR1, PAK2, COPS5, SLC9B1, RBBP5, FXR1, CSNK1G1, BTBD10, SPATC1L, UBXN4, HUS1, SNAPC1, ZNF652, ZMYND10, ANXA2R, TCTA
